AMOROLFINE
Homo sapiens, Probes & Drugs

Targets (9):
- SCN9A (sodium voltage-gated channel alpha subunit 9): blocker; biochemical pActivity 4.6
- ADORA3 (adenosine A3 receptor): biochemical pActivity 4.92
- KCNH6 (potassium voltage-gated channel subfamily H member 6): inhibitor
- ERG24: inhibitor
- SCN7A (sodium voltage-gated channel alpha subunit 7): blocker
- CHRM1 (cholinergic receptor muscarinic 1): cellular pActivity 4.97
- DRD3 (dopamine receptor D3): biochemical pActivity 4.66
- RORC (RAR related orphan receptor C): biochemical pActivity 4.5
- KCNH2 (potassium voltage-gated channel subfamily H member 2): biochemical pActivity 4.96
